Organism: Gallus gallus
Source: Gene Ontology annotations
Aspect: biological process
Evidence codes: IEA electronic annotation

Genes annotated directly (1):
- SLC39A8 (solute carrier family 39 member 8): involved in, IEA

GO term: plasma membrane selenite transport
The directed movement of inorganic selenite (HSeO3-1 at physiological pH) across a plasma membrane.
Identifier: GO:0097080
Synonyms: plasma membrane hydrogenselenite transport
Parent terms: is a transmembrane transport
